GO term: protein kinase regulator activity
Species: Caenorhabditis elegans
Database: Gene Ontology annotations
Description: Modulates the activity of a protein kinase, an enzyme which phosphorylates a protein.
Identifier: GO:0019887
Parent terms: is a kinase regulator activity
Child terms with annotated genes: protein kinase inhibitor activity (13); cAMP-dependent protein kinase regulator activity (2); cyclin-dependent protein kinase regulator activity (28); protein kinase activator activity (25)
Aspect: molecular function
Evidence codes: IBA biological aspect of ancestor; IEA electronic annotation; NAS non-traceable author statement

Genes annotated directly (1):
- kin-10 (Casein kinase II subunit beta): enables, IEA; IBA

Genes annotated directly: enables, IBA (7):
- aakg-1 (CBS domain-containing protein)
- aakg-2 (CBS domain-containing protein)
- aakg-3 (CBS domain-containing protein)
- aakg-4 (CBS domain-containing protein)
- atg-13 (Autophagy-related protein 13 homolog)
- gcn-1 (TOG domain-containing protein)
- kdin-1 (KAP NTPase domain-containing protein)

Complexes and other annotated entities (1):
- Hsp90-cdc-37-pph-5 phosphatase complex: enables, NAS PMID:20880838

Further genes annotated to more specific terms (55):
- ccnk-1 (Cyclin-like domain-containing protein)
- cdc-48.3 (ATPase family protein 2 homolog)
- cdka-1 (Cyclin-dependent kinase 5 activator 1)
- cic-1 (Cyclin-C)
- cit-1.1 (Cyclin-T1.1)
- cit-1.2 (Cyclin-T1.2)
- cki-1 (Cyclin-dependent kinase inhibitor 1)
- cks-1 (Cyclin-dependent kinases regulatory subunit)
- cya-1 (G2/mitotic-specific cyclin-A1)
- cya-2 (Cyclin-like domain-containing protein)
- cyb-1 (G2/mitotic-specific cyclin-B1)
- cyb-2.1 (G2/mitotic-specific cyclin-B)
- cyb-2.2 (Cyclin N-terminal domain-containing protein)
- cyb-3 (G2/mitotic-specific cyclin-B3)
- cyd-1 (G1/S-specific cyclin-D)
- cye-1 (G1/S-specific cyclin-E)
- cyh-1 (Cyclin-H)
- cyl-1 (Cyclin L homolog cyl-1)
- cyy-1 (Cyclin-Y)
- egg-4 (Inactive protein-tyrosine phosphatase egg-4)
- F08F1.9 (Cyclin-like domain-containing protein)
- F09G2.2 (Protein CNPPD1)
- F37A4.2 (PRKRIP1 family protein)
- hen-1 (HEsitatioN behavior)
- inx-19 (Innexin-19)
- K09E9.4 (NET domain-containing protein)
- kin-2 (cAMP-dependent protein kinase regulatory subunit)
- lem-4 (Ankyrin repeat and LEM domain-containing protein 2 homolog)
- mnat-1 (CDK-activating kinase assembly factor MAT1)
- mob-1 (Mob1/phocein)
- mob-2 (Mps One Binder (Mats/MOB1) homolog;Mps one binder kinase activator-like 2)
- mob-3 (MOB kinase activator-like 3)
- mop-25.1 (Mo25 family protein)
- mop-25.2 (MO25-like protein 2)
- mop-25.3 (MO25-like protein 3)
- nsy-4 (Clc-like protein)
- old-2 (receptor protein-tyrosine kinase)
- R02C2.1 (Protein kinase domain-containing protein)
- R02F2.1 (Cyclin-like domain-containing protein)
- rei-1 (Guanine nucleotide exchange factor rei-1)
- rei-2 (Guanine nucleotide exchange factor rei-2)
- rheb-1 (GTP-binding protein Rheb homolog 1)
- rict-1 (RICTOR_N domain-containing protein;Rapamycin-insensitive companion of mTOR domain-containing protein)
- rplp-1 (Large ribosomal subunit protein P1)
- strd-1 (STE20-related kinase adapter protein strd-1)
- T07F10.5 (BRCT domain-containing protein)
- T12C9.7 (CYCLIN domain-containing protein;Cyclin-like domain-containing protein)
- T14E8.2 (uncharacterized protein)
- T24A6.1 (GNAT family N-acetyltransferase)
- T26C12.3 (RING-type domain-containing protein)
- tap-1 (TGF-beta-activated kinase 1 and MAP3K7-binding protein 1)
- wee-1.3 (Membrane-associated tyrosine- and threonine-specific cdc2-inhibitory kinase wee-1.3)
- wrm-1 (Armadillo repeat-containing protein wrm-1)
- Y39E4B.6 (IK cytokine;Smad nuclear-interacting protein 1)
- Y71G12B.27 (Cyclin-dependent kinases regulatory subunit)
